Organism: Homo sapiens
Source: DisGeNET, curated associations
Class: Disease or Syndrome

Associated genes (4):
- ABCA12 (ATP binding cassette subfamily A member 12): score 0.90; CTD, GENOMICS_ENGLAND, ORPHANET; 2 papers
- TGM1 (transglutaminase 1): score 0.31; CTD; 0 papers
- ALOX12B (arachidonate 12-lipoxygenase, 12R type): score 0.30; CTD; 1 papers
- ALOXE3 (arachidonate epidermal lipoxygenase 3): score 0.30; CTD; 1 papers

Disease: Harlequin Fetus
UMLS: C0239849
